Gene set: vesicle-mediated transport to the plasma membrane (GO:0098876)
Species: Caenorhabditis elegans
Database: WormEnrichr library GO Biological Process 2018
Set type: genes annotated to a Gene Ontology biological process

Genes (11):
arf-1, arf-5, C16A11.2, C31E10.5, C31E10.6, sec-10, sec-15, sec-3, sec-8, snx-17, snx-27
